IDP phosphatase activity
Rattus norvegicus, Gene Ontology annotations

Catalysis of the reaction: IDP + H2O = IMP + H+ + phosphate.

Identifier: GO:1990003
Synonyms: IDPase activity; inosine diphosphatase activity; inosine-diphosphatase activity
Parent terms: is a nucleoside diphosphate phosphatase activity
Aspect: molecular function
Evidence codes: EXP inferred from experiment; IDA direct assay; IEA electronic annotation; ISO sequence orthology; ISS sequence or structural similarity

Genes annotated directly (7):
- Cant1 (calcium activated nucleotidase 1): enables, IEA; ISO
- Entpd1 (ectonucleoside triphosphate diphosphohydrolase 1): enables, EXP PMID:22100451; IEA; ISO
- Entpd2 (ectonucleoside triphosphate diphosphohydrolase 2): enables, EXP PMID:10231370; EXP PMID:15362980; IEA; ISO
- Entpd3 (ectonucleoside triphosphate diphosphohydrolase 3): enables, ISO
- Entpd5 (ectonucleoside triphosphate diphosphohydrolase 5): enables, ISS; IEA; ISO
- Entpd6 (ectonucleoside triphosphate diphosphohydrolase 6): enables, IDA PMID:11042118; IEA; ISO
- Nudt16 (nudix hydrolase 16): enables, IEA; ISO
